GHR (Homo sapiens): relations recorded in curated interaction databases

GHR interacts with AP2A1 (HPRD) [PMID 10551776]; BTRC (BioGRID) [PMID 17500058, 22034227, 23607312]; CISH (BioGRID/HPRD) [PMID 10585430, 12586763, 25505247]; CRK (IntAct) [PMID 17474147]; CUL1 (BioGRID) [PMID 25505247]; CUL5 (BioGRID) [PMID 25505247]; DDX39A (BioGRID) [PMID 32393512]; DUSP7 (IntAct/BioGRID) [PMID 12907755]; ELOB (BioGRID) [PMID 25505247]; ELOC (BioGRID) [PMID 25505247]; FBXO31 (BioGRID) [PMID 25505247]; FBXW11 (BioGRID) [PMID 24280222]; GH1 (BIND/IntAct/DIP/BioGRID) [PMID 1549776, 1948064, 7862673, 8943276, 9353194, 9571026 and 4 more]; GH2 (HPRD) [PMID 1955498]; GRB10 (BioGRID/HPRD) [PMID 9632636]; GRB2 (IntAct/BioGRID/HPRD) [PMID 9632636, 17474147]; IGF1R (BioGRID) [PMID 15044591]; JAK1 (BioGRID/HPRD) [PMID 10502458]; JAK2 (BioGRID/HPRD) [PMID 7540178, 8063815, 10502458, 21347402, 24280222]; NCK1 (IntAct/BioGRID) [PMID 17474147, 25241761]; NCOA6 (IntAct/HPRD) [PMID 10567404, 10866662]; NEDD8 (BioGRID) [PMID 25505247]; PIK3R1 (IntAct) [PMID 17474147]; PIK3R2 (BioGRID) [PMID 9632636]; PLCG1 (IntAct/BioGRID) [PMID 9632636, 17474147].
GHR interacts with PTPN1 (IntAct/BioGRID) [PMID 12907755]; PTPN11 (BioGRID/HPRD) [PMID 9442080, 9632636, 10976913]; PTPN12 (IntAct) [PMID 19167335]; PTPN13 (BioGRID) [PMID 12907755]; PTPN2 (IntAct/BioGRID/HPRD) [PMID 12907755]; PTPN22 (IntAct) [PMID 19167335]; PTPN3 (IntAct/BioGRID) [PMID 12907755]; PTPN6 (HPRD) [PMID 9632636]; PTPN9 (IntAct/BioGRID) [PMID 12907755]; PTPRB (IntAct/BioGRID) [PMID 12907755, 19167335]; PTPRC (IntAct) [PMID 19167335]; PTPRH (IntAct/BioGRID) [PMID 12907755]; PTPRJ (IntAct) [PMID 19167335]; PTPRK (IntAct) [PMID 19167335]; RBX1 (BioGRID) [PMID 25505247]; RNF7 (BioGRID) [PMID 25505247]; SDC3 (BioGRID) [PMID 12907755]; SGTA (BioGRID/HPRD) [PMID 12735788]; SHC1 (BioGRID/HPRD) [PMID 7535773, 9632636]; SKP1 (BioGRID) [PMID 23607312, 25505247]; SOCS1 (BioGRID/HPRD) [PMID 10585430]; SOCS2 (BioGRID) [PMID 10585430, 12135564, 16675548, 21980433, 25505247, 28967904]; SOCS3 (BioGRID/HPRD) [PMID 10585430]; SRPK2 (BioGRID) [PMID 26167880]; STAT3 (BioGRID/HPRD) [PMID 8923468].
GHR interacts with STAT5A (IntAct/BioGRID/HPRD) [PMID 8702683, 25241761]; STAT5B (IntAct/BioGRID/HPRD) [PMID 8923468, 25241761]; STUB1 (BioGRID) [PMID 22433856]; TP53 (IntAct) [PMID 20227041]; TYK2 (BioGRID/HPRD) [PMID 10502458].